# 273 min post first-cleavage Ce

Organism: Caenorhabditis elegans
Source: WormBase development annotations

The time period encompassing the 273rd minute post first cleavage at 20 Centigrade with respect to Sulston's lineage tree.

Genes expressed at this stage: WBPaper00040986 (81):
- pgp-3 (Multidrug resistance protein pgp-3)
- egl-5 (Homeobox protein egl-5)
- nhr-68 (NR LBD domain-containing protein;Nuclear hormone receptor family member nhr-68)
- ceh-32 (Homeobox protein ceh-32)
- lin-32 (Protein lin-32)
- mnm-2 (Zinc finger protein mnm-2)
- T22C8.3 (C2H2-type domain-containing protein)
- C25D7.10 (TPT domain-containing protein)
- cep-1 (Transcription factor cep-1)
- madf-10 (MADF domain-containing protein)
- vab-7 (Homeobox protein vab-7)
- elt-1 (GATA-type domain-containing protein;Transcription factor elt-1)
- unc-130 (Forkhead box protein unc-130)
- pbrm-1 (Bromo domain-containing protein;HMG box domain-containing protein)
- tbx-11 (Putative T-box protein 11)
- ceh-16 (Homeobox protein engrailed-like ceh-16)
- lin-39 (Homeobox protein lin-39)
- pros-1 (Homeobox protein prospero homolog 1)
- nhr-23 (Nuclear hormone receptor family member nhr-23)
- nhr-2 (Nuclear hormone receptor family member nhr-2)
- mab-5 (Homeobox protein mab-5)
- sdz-28 (BTB domain-containing protein)
- sma-9 (Transcription factor sma-9)
- nhr-171 (Nuclear receptor domain-containing protein)
- nhr-49 (NR LBD domain-containing protein;Nuclear hormone receptor family member nhr-49)
- tps-2 (Alpha,alpha-trehalose-phosphate synthase;Trehalose-6-phosphate phosphatase C-terminal domain-containing protein)
- saeg-2 (Suppressor of activated egl-4 protein 2)
- mep-1 (MOG interacting and ectopic P-granules protein 1)
- die-1 (C2H2-type domain-containing protein)
- ceh-41 (Homeobox domain-containing protein)
- lin-11 (Protein lin-11)
- alr-1 (Homeobox ARX homolog alr-1)
- pal-1 (Homeobox protein pal-1)
- dhhc-10 (Palmitoyltransferase)
- nhr-25 (Nuclear hormone receptor family member nhr-25)
- F21D5.9 (C2H2-type domain-containing protein)
- nhr-79 (Nuclear hormone receptor family member nhr-79;Nuclear receptor domain-containing protein)
- sup-37 (C2H2-type domain-containing protein)
- tbx-8 (T-box transcription factor tbx-8)
- cdc-5L (Cell division cycle 5-like protein)
- egl-27 (Egg-laying defective protein 27;GATA-type domain-containing protein)
- F16B12.6 (DUF7747 domain-containing protein)
- swsn-7 (ARID domain-containing protein;SWI/SNF chromatin remodeling complex subunit swsn-7)
- dsl-1 (Delta-like protein dsl-1)
- nhr-69 (Nuclear hormone receptor family member nhr-69)
- fkh-4 (Forkhead box protein fkh-4)
- C50F7.5 (Basic proline-rich protein)
- hlh-26 (Helix-loop-helix protein 26)
- moe-3 (CCCH-type zinc finger protein moe-3)
- mir-57 (ncRNA)
- ama-1 (DNA-directed RNA polymerase II subunit RPB1)
- myrf-2 (Myelin regulatory factor homolog 2, N-terminal)
- ceh-6 (Homeobox protein ceh-6)
- hlh-16 (BHLH domain-containing protein)
- B0310.2 (C2H2-type domain-containing protein;Putative zinc finger protein B0310.2)
- cnd-1 (Neurogenic differentiation factor 1)
- dpy-31 (Zinc metalloproteinase dpy-31)
- R144.3 (C2H2-type domain-containing protein)
- eor-1 (C2H2-type domain-containing protein;Zinc finger protein)
- gadr-1 (pseudo)
- zip-8 (bZIP transcription factor 8)
- rbm-26 (C3H1-type domain-containing protein;RRM domain-containing protein)
- elt-6 (Transcription factor elt-6)
- pha-4 (Defective pharyngeal development protein 4)
- tbx-9 (T-box transcription factor tbx-9)
- rad-54.L2 (Helicase ARIP4;Helicase ATP-binding domain-containing protein)
- ceh-43 (Homeobox domain-containing protein;Homeobox protein ceh-43)
- lin-26 (Transcription factor lin-26)
- nhr-67 (Nuclear hormone receptor family member nhr-67)
- ges-1 (Gut esterase 1)
- dpl-1 (Transcription factor dpl-1)
- lsy-27 (Zinc finger protein lsy-27)
- attf-4 (AT hook-containing protein attf-4)
- ceh-36 (Homeobox protein ceh-36)
- glp-1 (glp-1/Notch intracellular domain)
- ceh-21 (Homeobox protein ceh-21)
- eef-1A.1 (Elongation factor 1-alpha)
- tbx-35 (T-box transcription factor tbx-35)
- hlh-3 (Helix-loop-helix protein 3)
- nfyb-1 (Nuclear transcription factor Y subunit nfyb-1)
- tlp-1 (Zinc finger protein tlp-1)

Identifier: WBls:0000384
Parent terms: is a occurrent; is a C. elegans life stage occurring during gastrulation; part of gastrulating embryo Ce
